Otorrhea
Homo sapiens, Enrichr library PheWeb 2019

Set type: genes mapped to variants associated with a trait
Resource: http://pheweb.sph.umich.edu/

Genes (20):
- CCL8 (C-C motif chemokine ligand 8)
- CNTNAP2 (contactin associated protein 2)
- DMRT1 (doublesex and mab-3 related transcription factor 1)
- DPP6 (dipeptidyl peptidase like 6)
- EFHC2 (EF-hand domain containing 2)
- EN1 (engrailed homeobox 1)
- GRIA3 (glutamate ionotropic receptor AMPA type subunit 3)
- INSIG2 (insulin induced gene 2)
- LINC01619 (long independently transcribed non-coding RNA 1619)
- LINC01711 (long independently transcribed non-coding RNA 1711)
- LIPA (lipase A, lysosomal acid type)
- RP11-865B13.1
- RRM1 (ribonucleotide reductase catalytic subunit M1)
- SAMD12 (sterile alpha motif domain containing 12)
- SLC35D3 (solute carrier family 35 member D3)
- SLIT2 (slit guidance ligand 2)
- TENM2 (teneurin transmembrane protein 2)
- TYW1 (tRNA-yW synthesizing protein 1 homolog)
- WWOX (WW domain containing oxidoreductase)
- ZNF81 (zinc finger protein 81)
